Organism: Sus scrofa
Source: Gene Ontology annotations
Aspect: molecular function
Evidence codes: IBA biological aspect of ancestor; IEA electronic annotation

Genes annotated directly (6):
- SLC6A8 (solute carrier family 6 member 8): enables, IBA
- SLC6A11 (solute carrier family 6 member 11): enables, IEA; IBA
- SLC6A6 (solute carrier family 6 member 6): enables, IBA; IEA
- SLC6A1 (solute carrier family 6 member 1): enables, IEA; IBA
- SLC6A13 (solute carrier family 6 member 13): enables, IEA
- SLC6A12 (solute carrier family 6 member 12): enables, IEA; IBA

GO term: gamma-aminobutyric acid:sodium:chloride symporter activity
Enables the transfer of a solute or solutes from one side of a membrane to the other according to the reaction: gamma-aminobutyric acid(out) + Na+(out) + Cl-(out) = gamma-aminobutyric acid(in) + Na+(in) + Cl(in).
Identifier: GO:0005332
Synonyms: 4-aminobutanoate:sodium symporter activity; 4-aminobutyrate:sodium symporter activity; betaine/GABA:sodium symporter activity; GABA:sodium symporter activity; gamma-aminobutyric acid:sodium symporter activity
Parent terms: is a amino acid:sodium symporter activity; is a organic acid:sodium symporter activity; is a gamma-aminobutyric acid transmembrane transporter activity; is a secondary active monocarboxylate transmembrane transporter activity; is a sodium:chloride symporter activity
